PMC7299312-pgen.1008601.s013.xlsx-Up E2 NUP EndoI Endo IV-Unnamed 6
Homo sapiens, Enrichr library Rummagene signatures

Study: PMC7299312
Set type: gene sets mined from supplementary tables of open-access papers
Resource: https://rummagene.com/

Labelled up (41):
- PRLR (prolactin receptor)
- GREB1 (growth regulating estrogen receptor binding 1)
- PGR (progesterone receptor)
- AFAP1L2 (actin filament associated protein 1 like 2)
- PRICKLE2 (prickle planar cell polarity protein 2)
- LIN7A (lin-7 cell polarity scaffold A)
- ISOC1 (isochorismatase domain containing 1)
- BMERB1 (bMERB domain containing 1)
- JMY (junction mediating and regulatory protein, p53 cofactor)
- NRG1 (neuregulin 1)
- MYLIP (myosin regulatory light chain interacting protein)
- IGF1 (insulin like growth factor 1)
- EEIG1 (estrogen-induced osteoclastogenesis regulator 1)
- TMOD1 (tropomodulin 1)
- KLF4 (KLF transcription factor 4)
- SNCA (synuclein alpha)
- ADAMTS19 (ADAM metallopeptidase with thrombospondin type 1 motif 19)
- PXK (PX domain containing serine/threonine kinase like)
- NEFM (neurofilament medium chain)
- RAB31 (RAB31, member RAS oncogene family)
- TMEM120B (transmembrane protein 120B)
- OSBPL3 (oxysterol binding protein like 3)
- SLC35F6 (solute carrier family 35 member F6)
- BMP2 (bone morphogenetic protein 2)
- SNCAIP (synuclein alpha interacting protein)
- CPXM1 (carboxypeptidase X, M14 family member 1)
- ASCC3 (activating signal cointegrator 1 complex subunit 3)
- INPP4B (inositol polyphosphate-4-phosphatase type II B)
- CPZ (carboxypeptidase Z)
- LCP1 (lymphocyte cytosolic protein 1)
- SEMA6A (semaphorin 6A)
- ACER3 (alkaline ceramidase 3)
- IL17RB (interleukin 17 receptor B)
- LOXL4 (lysyl oxidase like 4)
- TSKU (tsukushi, small leucine rich proteoglycan)
- IL1R1 (interleukin 1 receptor type 1)
- GUCY1A2 (guanylate cyclase 1 soluble subunit alpha 2)
- PAPSS2 (3'-phosphoadenosine 5'-phosphosulfate synthase 2)
- ASPN (asporin)
- CDH4 (cadherin 4)
- ADAMTS9 (ADAM metallopeptidase with thrombospondin type 1 motif 9)
